# mirs

Organism: Homo sapiens
Source: Harmonizome dataset GeneRIF Biological Term Annotations
Set type: biological term
Association: gene-biological term associations from literature-supported statements describing functions of genes
Measurement: association by literature curation

Genes (23):
- AICDA (activation induced cytidine deaminase)
- CCN2 (cellular communication network factor 2)
- DNMT3B (DNA methyltransferase 3 beta)
- EWSR1 (EWS RNA binding protein 1)
- FLI1 (Fli-1 proto-oncogene, ETS transcription factor)
- FOXP3 (forkhead box P3)
- IL6 (interleukin 6)
- KDR (kinase insert domain receptor)
- MIR155 (microRNA 155)
- MIR195 (microRNA 195)
- MIR214 (microRNA 214)
- MIR217 (microRNA 217)
- MIR34A (microRNA 34a)
- MIR451A (microRNA 451a)
- MIR484 (microRNA 484)
- MIR642A (microRNA 642a)
- MIR93 (microRNA 93)
- NPPA (natriuretic peptide A)
- SND1 (staphylococcal nuclease and tudor domain containing 1)
- TLR2 (toll like receptor 2)
- VEGFB (vascular endothelial growth factor B)
- WEE1 (WEE1 G2 checkpoint kinase)
- ZEB1 (zinc finger E-box binding homeobox 1)
